Organism: Mus musculus
Source: TFLink, small-scale evidence

Targets (1):
- Myog (myogenin): inferred by curator [TRRUST]; PMID 29087512, 17075071

Transcription factor: Dach2 (dachshund family transcription factor 2)
